# clustering of voltage-gated sodium channels

Organism: Rattus norvegicus
Source: Gene Ontology annotations
Aspect: biological process
Evidence codes: IEA electronic annotation; IMP mutant phenotype; ISO sequence orthology; ISS sequence or structural similarity

The process in which voltage-gated sodium channels become localized together in high densities. In animals, nodes of Ranvier differ dramatically from internodal axonal regions in very high densities of voltage-dependent sodium (Nav) channels responsible for the rapid, inward ionic currents that produce membrane depolarization.

Genes annotated directly (7):
- Nfasc (neurofascin): acts upstream of or within, ISO
- Sclt1 (sodium channel and clathrin linker 1): involved in, IMP PMID:15797711; IEA
- Nrcam (neuronal cell adhesion molecule): acts upstream of or within, ISO | involved in, ISS; ISO
- Gldn (gliomedin): acts upstream of or within, ISO
- Myoc (myocilin): involved in, ISS; ISO
- Sptbn4 (spectrin, beta, non-erythrocytic 4): acts upstream of or within, ISO | involved in, ISS; IEA; ISO
- Ank3 (ankyrin 3): involved in, IMP PMID:17709431

Identifier: GO:0045162
Synonyms: clustering of voltage gated sodium channels; clustering of voltage-dependent sodium channels; Nav channel clustering; voltage-gated sodium channel clustering
Parent terms: is a neuronal ion channel clustering
